AHR (aryl hydrocarbon receptor)
Homo sapiens, ChEA3 tissue library, muscle

Content: genes co-expressed with the factor in samples of this tissue

Co-expressed genes (300):
ATL3, WDFY1, SLC39A9, DNAJC3, FNDC3B, CFAP97, ACAP2, OSBPL8, RAB8B, STAM2, DPYSL2, RAB22A, TMOD3, GOLM2, SLFN5, ADD3, SPART, NCOA7, CSNK1G3, MAML2, SLC30A7, SAR1A, ANKIB1, ZMPSTE24, DDR2,
TOPORS, DYNC2H1, UFM1, SEL1L, BICC1, TMTC3, SLC38A2, GTF2H1, SGPP1, TBC1D9, TMED2, IL6ST, IQGAP1, PLA2R1, MTDH, SYT11, ATP6V1A, SLC41A2, ARPC5, DYRK3, FAS, UHRF2, CASP4, ADAM10, SGMS2,
TMED7, PAFAH1B2, FAM111A, SNX14, SEC31A, CFH, RAP1B, TCP11L1, RP2, STAMBPL1, DSE, BCAT1, ARFIP1, ARHGAP18, SMURF2, EIF5A2, PRKAA1, DNAJB14, BLID, PSD3, VPS4B, STX6, ATP11B, MYO5A, UTP25,
ATP11C, FGF2, ASCC3, SLC39A6, TMEM165, GALNT4, FAM114A1, SLC9D1, RP11-463D19.2, CARD6, HEATR5A, TRIM35, SPRED1, TWF1, GFPT1, RASA2, ATP8B1, EDEM3, ALCAM, GNG12, HIF1A, STK17A, PNMA2, MICB, IFNWP19,
TRAM1, ACSL4, RP11-737O24.3, DTD2, ZNF841, CLTC, PDS5A, DNAJC13, GLIPR1, CLMP, ZDHHC20, NHS, DNAJC1, ATP10D, BZW1, ZNF229, ITGB8, GNB4, TBK1, MYO1B, CHIC2, ZBTB41, PDZD8, ANXA1, EVI5,
VPS41, SEC23A, IRAK4, ITPRIPL2, ERCC5, ERCC6, ANKRD42, RASSF8, VEPH1, DAB2, FAM169BP, LIMA1, RARS1, MOB1A, PLSCR4, ETAA1, DPY19L1, UGCG, DOCK5, WASHC4, WDR11, MYO1E, PGM3, SLC30A1, PTX3,
TMEM263, TM9SF2, WDR36, CMTM6, AC090094.1, GNAQ, FHIP2A, RLIM, DOCK7, OSMR, SHOC2, ACTR3, TMEM181, TMX3, COG3, MCFD2, SOAT1, DPP4, NSMAF, PRPF40A, CALU, LMAN1, SPTLC1, GLS, ENTPD7,
EEIG2, PALM2AKAP2, SSR1, PIK3C2A, EPS8, CRIM1, NRP1, AC138517.6, SLC10A7, SLC25A43, CEP120, REEP3, RP11-474D14.2, UBA6, SACM1L, ADSS2, STX12, HERC4, RAP2B, SLC33A1, SLC71A1, EID3, TBL1XR1, RP3-468K18.6, RECQL,
PSEN1, LCA5, SLC44A1, PIP4K2A, TBC1D12, HTR2B, ADAMTS1, RP11-745A24.1, COPB1, ABI1, ARB2A, PRSS23, GOLGA5, GPR176, RBM45, RAB23, SEC22C, AHI1, STT3A, LIN7C, TIGD6, PIGN, TUT7, TMEM87B, ARFGAP3,
NBN, SLFN11, CCDC50, RP11-717K11.2, ATP7A, RPS20P20, SGTB, BCL10, SOCS5, CMPK1, ARHGAP21, VMA21, DSTNP1, GCNT1, SLFN12, XPOT, YIPF5, MAN1A1, ZNF654, SLC30A6, PANK2, FNDC3A, KLF17P2, C1GALT1C1, GLIS3,
FAP, AP1AR, TMEM248, SLC35B3, NMT2, STK17B, HMCN1, CDC50A, COQ10B, EXOC1, BBS7, SLC39A14, PTEN, SLC4A7, KITLG, ITGB1, ALDH1L2, NBPF14, HPS3, CALHM5, HPS5, DPYD, SLC71A2, TENT5A, YES1,
MANEA, RP11-432B6.3, NBPF19, TAF2, CYP51A1, SLC2A13, PDGFC, ASAP2, PIGCP1, TCEA1, ATR, SOCS4, TRPS1, SERPINB8, SNX6, CUL4B, NECTIN3, AQR, FKBP9, RP11-136F16.2, AFTPH, MYOF, PKD2, SWAP70, SEC24A
